Organism: Homo sapiens
Source: Harmonizome dataset GeneRIF Biological Term Annotations
Set type: biological term
Association: gene-biological term associations from literature-supported statements describing functions of genes
Measurement: association by literature curation

Genes (21):
BRD2, CARM1, CDKN2B, CDT1, CREBBP, DR1, EP300, KAT2A, KAT2B, KAT7, KAT8, KLF5, MAPK8, MCM3, MSL1, MSL2, MSL3, SOCS1, STAT1, TWIST1, XCL1

Set: acetylase
